Barth syndrome
Homo sapiens, Enrichr library Rare Diseases AutoRIF Gene Lists

Set type: genes associated with a disease
Resource: https://amp.pharm.mssm.edu/geneshot/

Genes (210):
ABCB11, ABHD12, ACE, ADAR, ADRB1, AFG3L2, AFP, AGK, AGT, AK2, AMH, AMPD1, APOB, APOE, APP, ATP5F1E, AUH, BAD, BAX, BCL2L1, BCR, BGN, BID, BIRC5, BRAF,
BSND, C6, CA1, CAD, CASP3, CASP8, CCL2, CD14, CD33, CD4, CD46, CD52, CD55, CD59, CD68, CDC42, CDKN2A, CDS1, CEL, CHKB, CIC, CLC, CLCNKA, CLCNKB, CLPB,
COIL, CRP, CYP2D6, CYP2U1, DCC, DDHD1, DDHD2, DGKE, DIABLO, DMD, DMPK, DNAJC19, DNASE1L1, DTNA, EGFR, ESPN, F2, FABP3, FAR1, FAS, FAU, FCGR1A, FKBP1A, FKRP, FMR1,
GABRD, GALE, GFAP, GP1BB, GPC3, GZMB, HCCS, HMOX1, HP, HRAS, HSD17B4, IFIH1, IGF2, IL10, IL6, INS, KIF7, KRAS, KY, LCAT, LDB3, LMNA, LMX1B, MAL, MALL,
MAP1LC3B, MAPT, MARCO, MCAT, MECP2, MEN1, MGA, MMACHC, MPV17, MTHFR, MTM1, MTR, MYBPC3, MYC, MYH7, NAPB, NDUFS7, NNT, NOS1, NPC1, NR0B1, NTN1, ODC1, OGDH, OPA1,
OPA3, OSTN, PALB2, PCYT1A, PDC, PEX1, PEX5, PEX6, PGC, PGP, PGS1, PHB1, PHB2, PHEX, PINK1, PIP, PKHD1, PMM2, PMP22, PNPLA6, POLG, POLL, POMT1, POMT2, PPARGC1A,
PRF1, PRKAG2, PRKN, PSAP, PSTPIP1, PSTPIP2, PTDSS1, PTEN, PTPN11, PTS, REN, RET, RNASEH2A, RNASEH2B, RNASEH2C, RRM1, RYR1, RYR2, RYR3, SAMHD1, SCD, SCN5A, SCO1, SCO2, SCT,
SDHA, SEPTIN5, SERAC1, SHBG, SHH, SLC2A3, SLC6A2, SMPD1, SMS, SNTA1, SOD1, SOD2, SRI, ST14, STAM, STAT3, STK11, STX2, SUCLG1, TAFAZZIN, TCF4, TG, TK2, TMEM70, TNF,
TNK1, TNNT2, TPM3, TREX1, U2AF1, U2AF2, VIP, VWF, WFS1, YAP1
